clomipramine
Rattus norvegicus, DrugCentral

Targets (22):
- Htr2a (5-hydroxytryptamine receptor 2A): pIC50 8.3; gpcr
- Htr1a (5-hydroxytryptamine receptor 1A): pIC50 8.3; gpcr
- Adra2a (adrenoceptor alpha 2A): pKi 7.29; gpcr
- Htr1d (5-hydroxytryptamine receptor 1D): pIC50 8.3; gpcr
- Pgrmc1 (progesterone receptor membrane component 1): pKi 5.937; membrane receptor
- Adra1a (adrenoceptor alpha 1A): pIC50 10.4; gpcr
- Adra2c (adrenoceptor alpha 2C): pKi 7.29; gpcr
- Htr5b (5-hydroxytryptamine (serotonin) receptor 5B): pIC50 8.3; gpcr
- Hrh1 (histamine receptor H 1): pIC50 9.7; gpcr
- Htr6 (5-hydroxytryptamine receptor 6): pIC50 8.3; gpcr
- Htr3b (5-hydroxytryptamine receptor 3B): pIC50 8.3; gpcr
- Adra2b (adrenoceptor alpha 2B): pKi 7.29; gpcr
- Htr2c (5-hydroxytryptamine receptor 2C): pIC50 8.3; gpcr
- Htr7 (5-hydroxytryptamine receptor 7): pIC50 8.3; gpcr
- Htr2b (5-hydroxytryptamine receptor 2B): pIC50 8.3; gpcr
- Adra1b (adrenoceptor alpha 1B): pKi 7.137; gpcr
- Htr3a (5-hydroxytryptamine receptor 3A): pIC50 8.3; gpcr
- Htr5a (5-hydroxytryptamine receptor 5A): pIC50 8.3; gpcr
- Htr1f (5-hydroxytryptamine receptor 1F): pIC50 8.3; gpcr
- Htr4 (5-hydroxytryptamine receptor 4): pIC50 8.3; gpcr
- Htr1b (5-hydroxytryptamine receptor 1B): pIC50 8.3; gpcr
- Drd2 (dopamine receptor D2): pKi 7.25; gpcr
